Organism: Homo sapiens
Source: Enrichr library BioPlex 2017
Set type: proteins that physically interact with the named protein or belong to its complex
Resource: http://bioplex.hms.harvard.edu/

Genes (16):
MICA, TNFRSF10B, NT5E, TEX29, SLC20A1, IL2RG, GINM1, UNC5CL, XKRX, SLC22A16, TMEM9B, LYPD3, GYPB, SLC7A1, SLC22A9, ADGRG5

Gene list: FLVCR1
